Set: GOMF_ARACHIDONATE_OMEGA_HYDROXYLASE_ACTIVITY
Species: Mus musculus
Database: MSigDB 2026.2.Mm, GO molecular function
Description: arachidonate omega-hydroxylase activity
Exact source: GO:0052869

Members (15):
Ahr, Cyp2u1, Cyp4a10, Cyp4a12a, Cyp4a12b, Cyp4a14, Cyp4a29, Cyp4a30b, Cyp4a31, Cyp4a32, Cyp4f14, Cyp4f15, Cyp4f18, Cyp4f40, Hmox1
